Disease: Intellectual disability-cupped ears syndrome
Species: Homo sapiens
Database: Orphanet rare diseases and associated genes
Description: A rare multiple congenital anomalies/dysmorphic syndrome characterized by developmental delay, intellectual disability (ranging from mild to severe), speech delay or speech disorder and cupped and/or low-set ears. Patients may also have brain abnormalities, hypotonia, drooling and vision problems. Seizures and sleep disturbance were reported for some patients.
Identifier: ORPHA:656135
Parent terms: is a Multiple congenital anomalies/dysmorphic syndrome-intellectual disability; is a Genetic multiple congenital anomalies/dysmorphic syndrome-intellectual disability

Associated genes (1):
- POU3F3 (POU class 3 homeobox 3): disease-causing germline mutation(s), PMID:31303265
